PMC9581534-elife-82669-supp2.xlsx-siCD81 Down annotation-Input ID
Homo sapiens, Enrichr library Rummagene signatures

Study: PMC9581534
Set type: gene sets mined from supplementary tables of open-access papers
Resource: https://rummagene.com/

Labelled down (94):
PRDM8 IRF2BPL PSD3 HEXIM1 IGFBP3 KDM4A ACTN4 PLXNB3 CD81 KLF12 CAVIN3 GDI1 MORC4 EPHX1 GPC1 ALDH3A2 H2BC13 OLFML2A PSAT1 LONP2 ZBTB41 SOX4 GLE1 SCN5A ANLN
FTH1 H2AX ANO1 EMP1 ME1 NT5DC3 FOXQ1 LRP8 MTHFD1 TNRC18 PPDPF G6PD MYO18A IGFBP1 ADGRG1 UGDH PLXNA3 FGFRL1 HJURP IFITM10 GPD2 SPRY1 EDEM1 P4HTM PTPRS
LRRK2 LRRFIP1 KIF18B TBXAS1 PHLDA2 SOX13 SGCB UBE2R2 PEG10 TROAP RIPK4 SOX9 PHLDA1 KCTD12 ETV1 DUSP4 LPAR1 SLC44A1 CDC34 CCNA1 PAICS MYADM CCDC85B IER5L EPRS1
PITX1 TGFBR3 LAMA3 MAL2 DAB2IP KLF2 DUT PRR12 LNPEP ZNF580 MFSD6 SDC1 CBX4 ANO8 PRNP TGFA SCG2 ATP1A1 MBNL2
